NTHL1
Homo sapiens, Harmonizome dataset Pathway Commons Protein-Protein Interactions

nth endonuclease III-like 1 (E. coli). The protein encoded by this gene is a DNA N-glycosylase of the endonuclease III family. Like a similar protein in E. coli, the encoded protein has DNA glycosylase activity on DNA substrates containing oxidized pyrimidine residues and has apurinic/apyrimidinic lyase activity. [provided by RefSeq, Oct 2008] (NCBI Entrez Gene Database, 4913)

Link: http://www.ncbi.nlm.nih.gov/gene/4913
Set type: interacting protein
Association: protein-protein associations from low-throughput or high-throughput protein-protein interaction data
Measurement: association by data aggregation

Genes (17):
- CIAO2B (cytosolic iron-sulfur assembly component 2B)
- ERCC5 (ERCC excision repair 5, endonuclease)
- GAPDHS (glyceraldehyde-3-phosphate dehydrogenase, spermatogenic)
- HECW2 (HECT, C2 and WW domain containing E3 ubiquitin protein ligase 2)
- HNF4A (hepatocyte nuclear factor 4 alpha)
- MMS19 (MMS19 cytosolic iron-sulfur assembly component)
- MRM3 (mitochondrial rRNA methyltransferase 3)
- MYH4 (myosin heavy chain 4)
- MYH7 (myosin heavy chain 7)
- NUDT1 (nudix hydrolase 1)
- RBL1 (RB transcriptional corepressor like 1)
- RPA1 (replication protein A1)
- RPA2 (replication protein A2)
- RPA3 (replication protein A3)
- TP53 (tumor protein p53)
- UBC (ubiquitin C)
- ZC3HAV1 (zinc finger CCCH-type containing, antiviral 1)
